# antiporter activity

Organism: Drosophila melanogaster
Source: Gene Ontology annotations
Aspect: molecular function
Evidence codes: IBA biological aspect of ancestor; IDA direct assay; IEA electronic annotation; ISS sequence or structural similarity

Enables the active transport of a solute across a membrane by a mechanism whereby two or more species are transported in opposite directions in a tightly coupled process not directly linked to a form of energy other than chemiosmotic energy. The reaction is: solute A(out) + solute B(in) = solute A(in) + solute B(out).

Genes annotated directly (7):
- CG14621 (uncharacterized protein): enables, IBA
- CG14971 (uncharacterized protein): enables, IBA
- DPCoAC (Dephosphocoenzyme A carrier): enables, IDA (has input ADP; has input 3'-dephospho-CoA) PMID:27836698; IBA
- frc (fringe connection): enables, IDA PMID:17599910; IBA
- nac (neuronally altered carbohydrate): enables, IBA
- Tpc1 (Thiamine pyrophosphate carrier protein 1): enables, IDA (has input ADP; has input thiamine(1+) diphosphate; has input ATP; has input thiamine(1+) diphosphate) PMID:20121944
- Tpc2 (Thiamine pyrophosphate carrier protein 2): enables, ISS PMID:20121944

Genes annotated directly: enables, IEA (5):
Nhe1, Nha2, Nha1, Nhe3, Nhe2

Genes annotated directly: enables, ISS (4):
- CG8195 (uncharacterized protein)
- Tango9 (Transport and Golgi organization 9)
- CG5281 (uncharacterized protein)
- CG42322 (uncharacterized protein)

Further genes annotated to more specific terms (33):
aralar1, MFS16, CG14744, CG5002, CG5989, CG16700, SCaMC, CG12061, CG13223, Vmat, Ant2, sesB, CG14743, zyd, VGlut, ClC-b, Calx, VAChT, CG12376, ClC-c, Ndae1, VGAT, CG2076, Letm1, Ae2,
CG5348, Nckx30C, CG17167, prt, mah, Prestin, CG4991, CG1090

Identifier: GO:0015297
Synonyms: countertransporter activity; exchange transporter activity; solute:solute antiporter activity
Parent terms: is a secondary active transmembrane transporter activity
Child terms with annotated genes: acetylcholine:proton antiporter activity (1); solute:inorganic anion antiporter activity (8); ATP:ADP antiporter activity (2); monoamine:proton antiporter activity (3); metal cation:monoatomic cation antiporter activity (20); bicarbonate:monoatomic anion antiporter activity (1); amino acid:monoatomic cation antiporter activity (5)
